Organism: Homo sapiens
Source: Harmonizome dataset DISEASES Text-mining Gene-Disease Association Evidence Scores
Set type: disease
Association: gene-disease associations from automated text-mining of biomedical literature
Measurement: association by text-mining

Genes (11):
- SEMA3A (semaphorin 3A)
- MMP11 (matrix metallopeptidase 11)
- NRP1 (neuropilin 1)
- VEGFA (vascular endothelial growth factor A)
- GAPDH (glyceraldehyde-3-phosphate dehydrogenase)
- TFRC (transferrin receptor)
- TF (transferrin)
- HBA1 (hemoglobin subunit alpha 1)
- HBA2 (hemoglobin subunit alpha 2)
- PGR (progesterone receptor)
- FN1 (fibronectin 1)

Gene set: angiomatous meningioma
